Gene set: CAD
Species: Homo sapiens
Database: Harmonizome dataset NURSA Protein-Protein Interactions
Description: carbamoyl-phosphate synthetase 2, aspartate transcarbamylase, and dihydroorotase. The de novo synthesis of pyrimidine nucleotides is required for mammalian cells to proliferate. This gene encodes a trifunctional protein which is associated with the enzymatic activities of the first 3 enzymes in the 6-step pathway of pyrimidine biosynthesis: carbamoylphosphate synthetase (CPS II), aspartate transcarbamoylase, and dihydroorotase. This protein is regulated by the mitogen-activated protein kinase (MAPK) cascade, which indicates a direct link between activation of the MAPK cascade and de novo biosynthesis of pyrimidine nucleotides. Alternative splicing results in multiple transcript variants encoding different isoforms. [provided by RefSeq, Apr 2015] (NCBI Entrez Gene Database, 790)
Link: http://www.ncbi.nlm.nih.gov/gene/790
Set type: interacting protein
Association: protein-protein associations by co-occurrence of proteins in complexes recovered using IP-MS
Measurement: protein complex by immuno-precipitation followed by mass spectrometry

Genes (1):
- ZNF609 (zinc finger protein 609)
